# STK25 (serine/threonine kinase 25)

Organism: Homo sapiens
Source: KEA3, Cheng.PPI library
Content: binding partners compiled by Cheng and colleagues

Interacting proteins (22):
- CCM2 (CCM2 scaffold protein)
- CTTNBP2NL (CTTNBP2 N-terminal like)
- FGFR1OP2 (FGFR1 oncogene partner 2)
- GOLGA2 (golgin A2)
- IKBKG (inhibitor of nuclear factor kappa B kinase regulatory subunit gamma)
- MOB4 (MOB family member 4, phocein)
- NEDD4 (NEDD4 E3 ubiquitin protein ligase)
- PDCD10 (programmed cell death 10)
- PPP2CA (protein phosphatase 2 catalytic subunit alpha)
- PPP2R1A (protein phosphatase 2 scaffold subunit Aalpha)
- PPP2R1B (protein phosphatase 2 scaffold subunit Abeta)
- PTPN13 (protein tyrosine phosphatase non-receptor type 13)
- SIKE1 (suppressor of IKBKE 1)
- SLMAP (sarcolemma associated protein)
- STK24 (serine/threonine kinase 24)
- STRN (striatin)
- STRN3 (striatin 3)
- STRN4 (striatin 4)
- TCP1 (t-complex 1)
- UBE2D3 (ubiquitin conjugating enzyme E2 D3)
- USP36 (ubiquitin specific peptidase 36)
- YWHAZ (tyrosine 3-monooxygenase/tryptophan 5-monooxygenase activation protein zeta)
